abnormal branchial arch skeleton morphology
Xenopus laevis, Xenbase phenotype annotations

Any unspecified morphological anomaly of the branchial arch skeleton, such as, for example, abnormal shape or colour.

Identifier: XPO:0102552
Synonyms: abnormal morphology of branchial arch skeleton

Genes whose perturbation gives this phenotype (4):
- atp6v0c.L (ATPase, H+ transporting, lysosomal 16kDa, V0 subunit c L homeolog): mRNA injection PMID:21761475
- atp6v0c.S (ATPase, H+ transporting, lysosomal 16kDa, V0 subunit c S homeolog): mRNA injection PMID:21761475
- hmga2.L (high mobility group AT-hook 2 L homeolog): morpholino injection PMID:26806704
- hmga2.S (high mobility group AT-hook 2 S homeolog): morpholino injection PMID:26806704
